# Myopia 24, Autosomal Dominant

Organism: Rattus norvegicus
Source: Rat Genome Database disease ontology annotations
Evidence codes: ISO sequence orthology

Genes annotated directly (1):
- Slc39a5 (solute carrier family 39 member 5): ISO from OMIM; ISO from ClinVar PMID:25741868

Identifier: DOID:9008442
Synonyms: myopia-24; MYP24; SLC39A5-RELATED CONDITION
Parent terms: is a myopia
